# PMC3334963 F7

Organism: Homo sapiens
Source: Enrichr library PFOCR Pathways 2023
Set type: genes read from a pathway figure of a published paper
Resource: https://pfocr.wikipathways.org/

Genes (18):
- BTK (Bruton tyrosine kinase)
- IRAK4 (interleukin 1 receptor associated kinase 4)
- IRF3 (interferon regulatory factor 3)
- IRF5 (interferon regulatory factor 5)
- IRF7 (interferon regulatory factor 7)
- MYD88 (MYD88 innate immune signal transduction adaptor)
- PIM1 (Pim-1 proto-oncogene, serine/threonine kinase)
- STAT1 (signal transducer and activator of transcription 1)
- TBK1 (TANK binding kinase 1)
- TICAM2 (TIR domain containing adaptor molecule 2)
- TLR2 (toll like receptor 2)
- TLR4 (toll like receptor 4)
- TLR6 (toll like receptor 6)
- TLR7 (toll like receptor 7)
- TLR8 (toll like receptor 8)
- TLR9 (toll like receptor 9)
- TRAF3 (TNF receptor associated factor 3)
- TRAF6 (TNF receptor associated factor 6)

Study: PMC3334963
